FMC1 (Saccharomyces cerevisiae): relations recorded in curated interaction databases

FMC1 interacts with ACP1 (IntAct/BioGRID) [PMID 16554755]; CCR4 (BioGRID) [PMID 29158339]; NAB2 (BioGRID) [PMID 19840948]; NFS1 (IntAct) [PMID 16554755]; SLF1 (BioGRID) [PMID 22271760].